microRNA set: WDR35
Species: Homo sapiens
Database: miEAA, miRTarBase mature

microRNAs (13):
hsa-miR-141-5p, hsa-miR-3121-3p, hsa-miR-3130-3p, hsa-miR-3163, hsa-miR-340-5p, hsa-miR-4528, hsa-miR-4793-3p, hsa-miR-5007-3p, hsa-miR-544a, hsa-miR-5692a, hsa-miR-6738-3p, hsa-miR-6866-5p, hsa-miR-95-5p
